Set: ommochrome biosynthetic process (GO:0006727)
Species: Drosophila melanogaster
Database: FlyEnrichr library GO Biological Process 2018
Set type: genes annotated to a Gene Ontology biological process

Genes (19):
mal, st, lt, or, kar, rb, bw, cm, cn, g, dor, ca, z, p, Rab32, w, v, cd, car
